Organism: Schizosaccharomyces pombe
Source: PomBase single-locus phenotype annotations

Genes whose perturbation gives this phenotype (1):
- epe1 (Jmjc domain-containing protein Epe1): epe1delta (deletion, Chromatin immunoprecipitation experiment) PMID:16762840

Further genes annotated to more specific terms (12):
bdf2, ccp1, cdc73, clr4, cpn1, leo1, lsd1, mst2, paf1, rpt4, swi6, tpr1

Phenotype: increased spatial extent of heterochromatin assembly
A cellular process phenotype observed in the vegetative growth phase of the life cycle in which heterochromatin is assembled over a larger portion of the chromosome than normal.
Identifier: FYPO:0007953
Parent terms: is a increased heterochromatin assembly
Child terms with annotated genes: heterochromatin assembly beyond boundary element IRR (1); increased spatial extent of subtelomeric heterochromatin assembly (4); increased spatial extent of centromeric heterochromatin assembly (10); heterochromatin assembly beyond boundary element IRL (3); increased spatial extent of heterochromatin assembly at protein coding gene (2)
